Set: craniosynostosis
Species: Homo sapiens
Database: Harmonizome dataset HPO Gene-Disease Associations
Description: A synostosis that results_in premature fusion located_in skull. (Human Disease Ontology, DOID_2340)
Link: http://compbio.charite.de/hpoweb/showterm?id=HP:0001363
Set type: phenotype
Association: gene-phenotype associations by mapping disease genes to disease phenotypes
Measurement: association by data aggregation

Genes (72):
AKT1, ALPL, ALX4, ARVCF, ATR, ATRIP, B3GLCT, BMP4, BPNT2, CCBE1, CDC6, CDT1, CEP152, CLCN7, COL10A1, COLEC11, COMT, CPAP, CYP26B1, DMP1, EFNB1, ERF, ESCO2, FAT4, FBN1,
FGFR1, FGFR2, FGFR3, FLNA, FLNB, GLI3, GNPTAB, GP1BB, GPC6, HIRA, IFT122, IFT140, IFT43, IRX5, KRAS, LIG4, LRP5, MASP1, MSX2, NFIX, NSD1, NSUN2, ORC1, ORC4, ORC6,
PCNT, POR, PTEN, RAB23, RBBP8, RECQL4, SCARF2, SKI, SLC12A6, SLC2A10, SNX10, STAT3, TBX1, TCIRG1, TGFBR1, TGFBR2, TMCO1, TNFSF11, TWIST1, UFD1, WDR19, WDR35
